Drugs and their targets in the Therapeutic Target Database (DSigDB)
Organism: Homo sapiens

CHEMBL7278: inhibitor of ADRA1A, ADRA1B, ADRA1D
CHEMBL12603: inhibitor of ADRA1A, ADRA1B, ADRA1D
CHEMBL49284: inhibitor of ADRA1A, ADRA1B, ADRA1D
CHEMBL105328: inhibitor of ADRA1A, ADRA1B, ADRA1D
CHEMBL25467: inhibitor of ADRA1A, ADRA1B, ADRA1D
CHEMBL105487: inhibitor of ADRA1A, ADRA1B, ADRA1D
benalfocin: inhibitor of ADRA1A, ADRA1B, ADRA1D
CHEMBL12062: inhibitor of ADRA1A, ADRA1B, ADRA1D
Siramesine: inhibitor of ADRA1A, ADRA1B, ADRA1D
Abanoquil: inhibitor of ADRA1A, ADRA1B, ADRA1D
CHEMBL67457: inhibitor of ADRA1A, ADRA1D
CHEMBL123566: inhibitor of ADRA1A, ADRA1D
CHEMBL331036: inhibitor of ADRA1A, ADRA1D
4-(4-Chloro-benzyl)-2H-phthalazin-1-one: inhibitor of ADRA1A, ADRA1D
CHEMBL275469: inhibitor of ADRA1A, ADRA1D
CHEMBL304747: inhibitor of ADRA1A, ADRA1D
CHEMBL207277: inhibitor of ADRA1A, ADRA1D
1-(2-Chlorophenyl)piperazine: inhibitor of ADRA1A, ADRA1D, HTR1A
CHEMBL276868: inhibitor of ADRA1A, HTR1D
methoxamine: drug s of ADRA1B; stimulator of ADRA1B
6-fluoronorepinehprine: inhibitor of ADRA1B
Cyclazosin: antagonist of ADRA1B
phendimetrazine: antagonist of ADRA1B; drug s of ADRA1B
Lisdexamfetamine: antagonist of ADRA1B; drug s of ADRA1B
METHAMPHETAMINE: agonist of DRD2; drug s of DRD2, ADRA1B; antagonist of ADRA1B
periciazine: drug s of ADRA1B
dextroamphetamine: multitarget of DRD2; agonist of DRD2; drug s of DRD2, ADRA1B; antagonist of ADRA1B
doxazosin: antagonist of ADRA1D; drug s of ADRA1D
alfuzosin: antagonist of ADRA1D; drug s of ADRA1D
terazosin: antagonist of ADRA1D; drug s of ADRA1D
CHEMBL199397: inhibitor of ADRA1D
CHEMBL59719: inhibitor of ADRA2A
brimonidine: agonist of ADRA2A; drug s of ADRA2A
akuammigine: inhibitor of ADRA2A
BRL 44408: antagonist of ADRA2A
1,2,3,4-Tetrahydroisoquinoline-7-sulfonamide: inhibitor of ADRA2A
guanfacine hydrochloride: agonist of ADRA2A; drug s of ADRA2A
7-Nitro-1,2,3,4-tetrahydroisoquinoline: inhibitor of ADRA2A
Arc 239: antagonist of ADRA2B
INDORAMIN: inhibitor of ADRA2B, ADRA2C, ADRA1D
